GO term: positive regulation of cell adhesion mediated by integrin
Species: Homo sapiens
Database: Gene Ontology annotations
Description: Any process that activates or increases the frequency, rate, or extent of cell adhesion mediated by integrin.
Identifier: GO:0033630
Synonyms: positive regulation of cell adhesion mediated by integrin complex
Parent terms: is a regulation of cell adhesion mediated by integrin; is a positive regulation of cell adhesion
Regulates: positively regulates cell adhesion mediated by integrin
Child terms with annotated genes: positive regulation of cell-cell adhesion mediated by integrin (7)
Aspect: biological process
Evidence codes: IBA biological aspect of ancestor; IDA direct assay; IEA electronic annotation; IMP mutant phenotype; ISS sequence or structural similarity

Genes annotated directly (14):
- ADAM9 (ADAM metallopeptidase domain 9): involved in, IMP PMID:11162558
- CCL21 (C-C motif chemokine ligand 21): involved in, IDA PMID:15569314
- CIB1 (calcium and integrin binding 1): involved in, IDA PMID:11756406
- FERMT1 (FERM domain containing kindlin 1): involved in, IEA
- FOXC2 (forkhead box C2): involved in, ISS; IEA
- ITGB3 (integrin subunit beta 3): involved in, IEA
- LIF (LIF interleukin 6 family cytokine): involved in, IMP PMID:26723254
- NCKAP1L (NCK associated protein 1 like): involved in, ISS; IEA
- P2RY12 (purinergic receptor P2Y12): involved in, ISS (part of cellular response to ATP; occurs in microglial cell; has input UniProtKB:P49134)
- RAC3 (Rac family small GTPase 3): involved in, IDA PMID:11756406
- RET (ret proto-oncogene): involved in, IDA PMID:20702524
- SFRP2 (secreted frizzled related protein 2): involved in, ISS
- SYK (spleen associated tyrosine kinase): involved in, ISS; IBA; IEA
- TGFB2 (transforming growth factor beta 2): involved in, IDA PMID:17960115; IDA PMID:18223299

Further genes annotated to more specific terms (7):
- CCL5 (C-C motif chemokine ligand 5)
- CD3E (CD3 epsilon subunit of T-cell receptor complex)
- CXCL13 (C-X-C motif chemokine ligand 13)
- PIEZO1 (piezo type mechanosensitive ion channel component 1 (Er blood group))
- PODXL (podocalyxin like)
- PTK2 (protein tyrosine kinase 2)
- SKAP1 (src kinase associated phosphoprotein 1)
